Chromosome 10
Gallus gallus, miEAA, miRBase Chromosomes precursor

microRNAs (32):
- gga-mir-12216
- gga-mir-12217
- gga-mir-12218
- gga-mir-147
- gga-mir-1574
- gga-mir-1623
- gga-mir-1642
- gga-mir-1670
- gga-mir-1680
- gga-mir-1688
- gga-mir-1720
- gga-mir-1722
- gga-mir-1737
- gga-mir-1794
- gga-mir-1813-2
- gga-mir-184
- gga-mir-184b
- gga-mir-190a
- gga-mir-204-2
- gga-mir-2128
- gga-mir-3529
- gga-mir-3540
- gga-mir-6550
- gga-mir-6575
- gga-mir-6596
- gga-mir-6625
- gga-mir-6660
- gga-mir-6692
- gga-mir-6703
- gga-mir-7-2
- gga-mir-9-3
- gga-mir-9b-1
